Organism: Homo sapiens
Source: Enrichr library Rummagene transcription factors
Set type: gene sets mined from supplementary tables of open-access papers
Resource: https://rummagene.com/

Genes (20):
- SERPINE1 (serpin family E member 1)
- RGS1 (regulator of G protein signaling 1)
- ITGB8 (integrin subunit beta 8)
- ADM (adrenomedullin)
- RGS16 (regulator of G protein signaling 16)
- RNF144B (ring finger protein 144B)
- LIF (LIF interleukin 6 family cytokine)
- CSF3 (colony stimulating factor 3)
- SEMA4D (semaphorin 4D)
- SELE (selectin E)
- OSMR (oncostatin M receptor)
- PTGIR (prostaglandin I2 receptor)
- BST2 (bone marrow stromal cell antigen 2)
- TNFSF9 (TNF superfamily member 9)
- TLR3 (toll like receptor 3)
- IL7R (interleukin 7 receptor)
- MSR1 (macrophage scavenger receptor 1)
- PLAUR (plasminogen activator, urokinase receptor)
- IL1A (interleukin 1 alpha)
- GPR183 (G protein-coupled receptor 183)

Set: PMC10353943-43587 2023 436 MOESM19 ESM.xlsx-Extended Data Figure 9e-EGR2 EGR2
Study: PMC10353943
